Disease: renal coloboma syndrome
Species: Xenopus laevis
Database: Alliance of Genome Resources disease annotations
Description: A syndrome characterized by optic nerve coloboma and renal disease that has material basis in heterozygous mutation in the PAX2 gene on chromosome 10q24.
Identifier: DOID:0090006
Synonyms: CAKUT with or without ocular abnormalities; coloboma of optic nerve with renal disease; Coloboma-Ureteral-Renal Syndrome; CONGENITAL ANOMALIES OF THE KIDNEY AND URINARY TRACT WITH OR WITHOUT OCULAR ABNORMALITIES; isolated renal hypoplasia; Optic coloboma, vesicoureteral reflux, and renal anomalies
Parent terms: is a autosomal dominant disease; is a congenital anomalies of the kidney and urinary tract; is a kidney failure; is a coloboma; is a syndrome
Evidence codes: IEA electronic annotation

Associated genes (2):
- pax2.L (paired box 2 L homeolog): implicated via orthology, IEA based on PAX2 (Hsa)
- pax2.S (paired box 2 S homeolog): implicated via orthology, IEA based on PAX2 (Hsa)
